Double-positive T cell, Peripheral blood
Homo sapiens, CellMarker 2.0

Papers: Immunological Biomarkers of Fatal COVID-19: A Study of 868 Patients. Frontiers in immunology 2021 (PMID 34012444)
Tissue: Peripheral blood
Condition: normal

Marker genes (4):
- CD4 (CD4 molecule): experiment (PMID 34012444)
- CD8A (CD8 subunit alpha): reported as CD8; experiment (PMID 34012444)
- PTPRC (protein tyrosine phosphatase receptor type C): reported as CD45; experiment (PMID 34012444)
- CD3: experiment (PMID 34012444)
